Organism: Homo sapiens
Source: Harmonizome dataset NURSA Protein Complexes
Set type: protein complex
Association: protein-protein complex associations by identification of protein in complex recovered using IP-MS
Measurement: protein complex by immuno-precipitation followed by mass spectrometry

Genes (57):
- ACACA (acetyl-CoA carboxylase alpha)
- ACTG1 (actin gamma 1)
- ACTG2 (actin gamma 2, smooth muscle)
- ARHGAP17 (Rho GTPase activating protein 17)
- BAG6 (BAG cochaperone 6)
- CEP128 (centrosomal protein 128)
- CEP152 (centrosomal protein 152)
- DBT (dihydrolipoamide branched chain transacylase E2)
- DDX17 (DEAD-box helicase 17)
- DLAT (dihydrolipoamide S-acetyltransferase)
- DLD (dihydrolipoamide dehydrogenase)
- DLST (dihydrolipoamide S-succinyltransferase)
- DSG1 (desmoglein 1)
- DSP (desmoplakin)
- EEF1D (eukaryotic translation elongation factor 1 delta)
- EEF1G (eukaryotic translation elongation factor 1 gamma)
- GET4 (guided entry of tail-anchored proteins factor 4)
- GTF2I (general transcription factor IIi)
- HNRNPU (heterogeneous nuclear ribonucleoprotein U)
- HSP90AB1 (heat shock protein 90 alpha family class B member 1)
- HSPA1B (heat shock protein family A (Hsp70) member 1B)
- HSPA2 (heat shock protein family A (Hsp70) member 2)
- HSPA5 (heat shock protein family A (Hsp70) member 5)
- HSPA6 (heat shock protein family A (Hsp70) member 6)
- HSPA8 (heat shock protein family A (Hsp70) member 8)
- HSPB1 (heat shock protein family B (small) member 1)
- KHDRBS1 (KH RNA binding domain containing, signal transduction associated 1)
- MYH9 (myosin heavy chain 9)
- NHERF1 (NHERF family PDZ scaffold protein 1)
- NT5C2 (5'-nucleotidase, cytosolic II)
- NUMA1 (nuclear mitotic apparatus protein 1)
- OGDH (oxoglutarate dehydrogenase)
- PCMT1 (protein-L-isoaspartate (D-aspartate) O-methyltransferase)
- PDHX (pyruvate dehydrogenase complex component X)
- PRKDC (protein kinase, DNA-activated, catalytic subunit)
- PRPF19 (pre-mRNA processing factor 19)
- RGCC (regulator of cell cycle)
- RPL10A (ribosomal protein L10a)
- RPL13 (ribosomal protein L13)
- RPL8 (ribosomal protein L8)
- RUVBL1 (RuvB like AAA ATPase 1)
- RUVBL2 (RuvB like AAA ATPase 2)
- SPTAN1 (spectrin alpha, non-erythrocytic 1)
- TARBP1 (tRNA guanosine 2 -O-methyltransferase TARBP1)
- TET2 (tet methylcytosine dioxygenase 2)
- TMPO (thymopoietin)
- TOP2A (DNA topoisomerase II alpha)
- TUBA1C (tubulin alpha 1c)
- TUBA3E (tubulin alpha 3e)
- TUBA4A (tubulin alpha 4a)
- TUBB (tubulin beta class I)
- TUBB2A (tubulin beta 2A class IIa)
- TUBB4B (tubulin beta 4B class IVb)
- TUBB6 (tubulin beta 6 class V)
- UBA52 (ubiquitin A-52 residue ribosomal protein fusion product 1)
- UBQLN1 (ubiquilin 1)
- USP9X (ubiquitin specific peptidase 9 X-linked)

Set: BL6912 (CEP152)
